positive regulation of phospholipid efflux
Rattus norvegicus, Gene Ontology annotations

Any process that activates or increases the frequency, rate or extent of phospholipid efflux.

Identifier: GO:1902995
Synonyms: positive regulation of phospholipid export; up regulation of phospholipid efflux; up regulation of phospholipid export; up-regulation of phospholipid efflux; up-regulation of phospholipid export; upregulation of phospholipid efflux
Parent terms: is a regulation of phospholipid efflux; is a positive regulation of phospholipid transport
Regulates: positively regulates phospholipid efflux
Aspect: biological process
Evidence codes: IEA electronic annotation; ISO sequence orthology; ISS sequence or structural similarity

Genes annotated directly (4):
- Abca3 (ATP binding cassette subfamily A member 3): involved in, ISS; IEA; ISO
- Abca7 (ATP binding cassette subfamily A member 7): involved in, ISS; ISO
- Apoa1 (apolipoprotein A1): involved in, ISS; ISO
- Apoe (apolipoprotein E): involved in, ISO
